# regulation of histone deacetylase activity (GO:1901725)

Organism: Homo sapiens
Source: miEAA, GO Annotations indirect mature

microRNAs (5):
- hsa-let-7a-5p
- hsa-miR-185-5p
- hsa-miR-30c-5p
- hsa-miR-484
- hsa-miR-7-5p
